Organism: Homo sapiens
Source: miEAA, NPInter mature

microRNAs (1):
hsa-miR-106a-3p

microRNA set: RP11-15N24.4
